Organism: Homo sapiens
Source: Rat Genome Database disease ontology annotations
Evidence codes: IAGP association of genotype and phenotype

Genes annotated directly (1):
- PSMB4 (proteasome 20S subunit beta 4): IAGP from OMIM; IAGP from ClinVar PMID:25741868; IAGP from ClinVar PMID:28492532

Disease: proteosome-associated autoinflammatory syndrome 3
An autosomal recessive syndrome with onset in early infancy. Affected individuals present with nodular dermatitis, recurrent fever, myositis, panniculitis-induced lipodystrophy, lymphadenopathy, and dysregulation of the immune response, particularly associated with abnormal type I interferon-induced gene expression patterns. (OMIM)
Identifier: DOID:0060916
Synonyms: PRAAS3; proteosome-associated autoinflammatory syndrome 3, digenic; PSMB4-RELATED CONDITION
Parent terms: is a autosomal recessive disease; is a proteasome-associated autoinflammatory syndrome; is a digenic disease
